Organism: Homo sapiens
Source: Alliance of Genome Resources disease annotations
Evidence codes: IAGP association of genotype and phenotype

Associated genes (1):
- DDIT3 (DNA damage inducible transcript 3): implicated, IAGP PMID:1283316

Disease: myxoid liposarcoma
A liposarcoma that is characterized by the presence of a hypocellular spindle cell proliferation set in a myxoid background and has material basis in chromosomal translocations.
Identifier: DOID:5363
Synonyms: myxoid/round cell liposarcoma; myxoid liposarcomas
Parent terms: is a liposarcoma
